Organism: Homo sapiens
Source: Enrichr library CellMarker 2024
Set type: marker genes of a cell type
Resource: http://bio-bigdata.hrbmu.edu.cn/CellMarker/

Genes (19):
FASLG, FCGR3A, FGFBP2, GNLY, H4C9, HMGB2, ITGAE, KIR2DL1, KIR2DL4, KLRB1, KLRC1, KLRD1, KLRF1, NCAM1, NCR1, NKG7, PRF1, STMN1, TYROBP

Gene set: Natural Killer Cell Lung Human
